Organism: Homo sapiens
Source: Harmonizome dataset GO Biological Process Annotations 2015
Set type: biological process

Genes (276):
CISH GADD45B DMD SMYD3 PTK6 MYOCD CD109 CDKN1A TSC2 SPRY1 GPD1L DUSP9 MYADM SPRY2 HEXIM2 SPRED2 LDLRAD4 PRKAR2B NIBAN1 ADARB1 UBE2B STK38 GMFB BDKRB2 NLRP12
PID1 PRR5L PSEN1 HHEX UBASH3B DUSP7 GADD45G NF1 PRKRIP1 ABL1 EPHA1 PPP1R1B PTEN LRRK1 IL2 BAK1 SAMSN1 BMP7 DUSP4 NOG SORL1 HYAL2 DUSP3 PRKAG2 RACK1
PLK1 IBTK SFRP5 FBXO7 RGS3 PPEF2 GNAQ BAX ADIPOQ DUSP26 IL1B IFT54 IL6 DEPTOR SOCS4 KAT2B INSM1 MVP DUSP14 CIB1 NR2F2 GREM1 DKK1 CEBPA KIRREL1
SOCS1 ZFYVE28 PAX6 DUSP10 PDPK1 TFAP4 DUSP8 XDH MLLT1 MBIP CDKN2D TRIB1 ENPP1 PYCARD PLPP3 CTDSPL CDKN1C THY1 CCNB1 DUSP6 MAPK8IP1 DUSP19 DUSP1 AKT1S1 NF2
CASP3 PTPN1 IGF1R PPM1E HIPK3 DUSP2 CTDSP2 SPINK1 SFRP1 SMPD1 DNAJA1 ENG ERRFI1 DUSP18 SNCA INPP5J RGS2 FABP4 CNKSR3 TESC SEMA4D SOCS6 SOCS2 SMAD7 SRCIN1
GFRA2 DUSP16 SOCS3 PAQR3 CDK5RAP3 PAK2 ZBED3 CDKN2C ZGPAT RABGEF1 RB1 GMFG PDE4D PARK7 HSPB1 CHORDC1 WWTR1 AIDA TARDBP PRNP PKIG DUSP22 HEXIM1 RGS4 NCK2
SFRP2 GSK3B AKT1 PTPN6 IGFBP3 PRKCZ SERPINB3 FKBP1A CRIPAK HMGCR SPRED1 UCHL1 DUS2 RGS14 JUN DVL1 PKIB SNX25 ITGB1BP1 CACTIN TAF7 PTPRJ LRP6 SMAD3 TRIB2
MEN1 PPP1R1C PSEN2 TWIST1 CBLC CDKN1B CTDSP1 APC CHP1 INCA1 IRAK3 DNAJC3 PRKCA DUSP21 DUSP5 TRIM27 PPM1F DDIT4 ANGPT1 YWHAG NTRK3 APOE SMAD6 CDK5RAP1 PPP1R1A
STRAP NPM1 CAMK2N1 ZNF675 WNK1 GSTP1 MACROH2A1 PRKN CAV3 ATG14 IMPACT DBNDD2 PTPN2 DNAJC10 PRKAR2A CEP43 TARBP2 BMP4 DMTN PKIA TGFB1 PRKAR1B LRRK2 TRIB3 PBLD
SOCS7 CAV1 BDKRB1 SFN ADAR MAS1 TP73 PBK NUP62 PRKAR1A GADD45A SH3BP5 INPP5K WEE2 SIRT2 TAOK3 LATS1 PMEPA1 MLXIPL CDKN2B LRP5 ILK SNX6 GPS2 LYN
PPP2CA GPS1 MICAL1 DAB2IP TNFAIP3 CD300A SPRY4 CAMK2N2 NCK1 PTPRC SIRT1 LATS2 PARD3 LAX1 PRKDC SPRED3 PRKCD CDKN2A SOCS5 KIRREL2 GBA1 PYDC1 SLIT2 NTF3 PPP2R1A
PDCD4

Set: negative regulation of protein phosphorylation
Any process that stops, prevents or reduces the rate of addition of phosphate groups to amino acids within a protein. (Gene Ontology, GO_0001933)
Link: http://amigo.geneontology.org/amigo/term/GO:0001933
